Organism: Xenopus tropicalis
Source: Gene Ontology annotations
Aspect: cellular component
Evidence codes: IBA biological aspect of ancestor

Genes annotated directly (1):
- incenp (inner centromere protein): is active in, IBA

GO term: meiotic spindle midzone
The area in the center of the meiotic spindle where the spindle microtubules from opposite poles overlap.
Identifier: GO:1990385
Parent terms: is a spindle midzone; part of meiotic spindle
